Organism: Homo sapiens
Source: miEAA, NPInter precursor

microRNAs (5):
- hsa-mir-6766
- hsa-mir-216b
- hsa-mir-181c
- hsa-mir-29c
- hsa-mir-181d

microRNA set: SPG20
